KLF10
Homo sapiens, Harmonizome dataset JASPAR Predicted Human Transcription Factor Targets 2025

Kruppel-like factor 10. This gene encodes a member of a family of proteins that feature C2H2-type zinc finger domains. The encoded protein is a transcriptional repressor that acts as an effector of transforming growth factor beta signaling. Activity of this protein may inhibit the growth of cancers, particularly pancreatic cancer. Alternative splicing results in multiple transcript variants. [provided by RefSeq, Jun 2013] (NCBI Entrez Gene Database, 7071)

Link: https://ncbi.nlm.nih.gov/gene/7071
Set type: transcription factor
Association: target gene-transcription factor associations predicted using known transcription factor binding site motifs
Measurement: association by computational motif search

Genes (2500):
CPLX1, SYCE3, PASD1, TAF4, RNASE7, PPP2R5C, TESMIN, ARRDC1, IGLON5, R3HDM4, ZNF512B, LMBR1, NOVA2, TSPYL2, LEPROT, TVP23C-CDRT4, MAP3K15, CAMK2G, MRPL23, HIPK2, GAREM2, RFLNA, PMM1, TMEM240, BSG,
BAIAP2L1, KCNH8, ZXDC, TRABD2B, GSDMA, ASMTL, ZBTB7A, PLXNB2, QTGAL, PHF7, PKDCC, AGRN, NXN, LTBP3, PLPPR3, MGAT4B, PLPP2, GRTP1, ECHS1, KIFC2, ADNP, PRDM15, SLC45A4, GRID1, NR2F6,
RORA, WDR45B, CLMN, BACH2, LMNA, PPP2R3B, MEX3D, SRMS, COMMD3-BMI1, MEX3A, ZNF579, CELF6, USP34, ADCY8, CCDC188, CCDC92B, RUNX1, CUEDC1, IQUB, GSDMD, CCDC110, BCORL1, PRCD, TMEM132C, TGIF2-RAB5IF,
ZBTB7B, CARM1, NETO1, RBPMS2, SALL1, PTPRH, EML3, WEE2, DENND11, SALL3, KCNJ10, MACF1, SOWAHC, LRP5, SAMD14, PRDM16, CTCFL, SND1, SPAM1, SEPTIN10, CARD19, CD99, LHFPL3, CHMP1A, SPATA33,
KAT6A, CRHR1, ZNRF3, SMURF1, RNF208, TMEM253, NAT16, CSNK2A2, VGF, IRF2BP2, PIANP, ZNF618, SUMO2, UBE2L5, KCNQ1, GDNF, ARPIN-AP3S2, TEAD3, AXIN1, CACNA1H, TIMP2, CACNG4, SCO2, KDM2A, IGF2BP2,
CPTP, SRCIN1, MAP3K21, B3GAT1, ZCCHC14, EZR, KREMEN2, PIWIL1, RNF213, PDZD4, RNASEH1, PHRF1, DOK7, STK39, BHLHA15, CDC42BPB, PRAME, TTLL8, SHANK1, METRNL, SLC6A8, F8A2, ETF1, MLLT6, TMEM40,
KAT2B, SDC3, NPRL3, CYB5R1, TMEM276, KIF26A, POGZ, UPP2, MRPL41, FAM78B, MAGEA9B, FOXF2, RANBP9, TSPY10, GIGYF1, CDKN1C, CAPZB, DNMT3L, ALPL, ATP6V1E2, BRD1, DIRAS1, DIP2C, SLC22A31, MAP4K2,
MXD4, SLC66A2, REV3L, STX1B, SAMD1, AKT3, FNDC10, PKMYT1, SATB1, ZBTB44, AGO2, ANKH, BMP8B, CLSTN1, ZFP28, TRIM17, KCNQ2, ZC3H12C, PLD5, KCNK9, CASKIN1, NOVA1, DUSP8, ACVR1, JAZF1,
CERS1, SKIL, GATAD2B, CCDC112, JPH4, KLF3, ZNF865, F8A1, PHF21A, GALNT9, ZBTB21, KMT2C, ATXN2, LRIG1, NOC2L, NAA38, PRKD2, MAX, RREB1, CAMK2N2, TRAF3, PARD6G, RGS19, OPRL1, CAMK2N1,
INTS11, PDE8B, SCD5, FGD1, SLC2A4RG, GPR137B, PRRX2, PDLIM7, ZFP41, MSI1, PPP1R15B, BCL11A, ARPC4-TTLL3, SLC8A2, HLA-DMA, PXDN, TCEA2, EPHA1, GABRD, EPHB4, FBXO11, BMP1, MPP3, UCMA, FAM174C,
TUT4, SLC66A3, SCT, MED13L, RGS11, MIER2, PODNL1, DRD4, DOC2B, TSC22D1, NEMP1, SLIT3, RIMS4, PKN1, LY6H, CHD6, SLC5A3, CYS1, SOX18, MTUS2, RNF103, ANKRD9, PRICKLE4, CIMAP1A, SPNS1,
PUSL1, ARSD, HID1, ZNF319, DVL1, APBB2, PURG, WRN, LPCAT1, PTPN12, CACNA1B, KIF12, SLC12A7, EIF4G3, HIF3A, TBKBP1, GAS6, ENAH, N4BP2L1, CHRM4, CDC25B, EGR3, NR1H2, SLC25A23, FZD2,
AUTS2, SBNO2, PWWP2B, P3H3, SACK1G, PLCD3, SCMH1, CARD11, CNIH3, MLLT1, PDE9A, TRIM62, CAMTA1, RASGRP2, POU4F2, CCNI, ELF4, MEIS2, GRIK5, CACNG7, VEZF1, POLR1D, PPAN-P2RY11, MAGEA2, GRIFIN,
NTF3, PLA2G12A, MTSS2, CSMD2, SHC2, ARHGAP22, ZBTB20, SAE1, MEIS3, PRKD3, MLXIPL, GAL3ST3, SMIM29, INSYN1, TRIB2, ACBD4, PARD3, SMIM24, PDGFB, NPHP3, RFNG, LDOC1, ATRNL1, FBXO2, SMIM10L2B,
GRK5, TBC1D10A, NUDT14, POU6F1, LRRC37A3, CDH23, FOXC1, ZBTB34, NRARP, HP1BP3, UBTD2, JAKMIP1, KDELR2, PLCXD1, CUL3, LHX4, GATA2, CENPB, BOLA2B, PSIP1, LIN28A, LINC02893, CTNNBIP1, KANK2, NR6A1,
TBC1D10B, NATD1, SSH2, CANT1, FBXL4, CHEK2, GNB1, SPATA6, LRRC73, IFNGR2, SRRM3, PPDPF, ZFR, SF1, KLF4, PTPRT, APCDD1, ARSA, SGSH, EPN1, GAS7, PLEKHA7, RNF170, PATL1, UAP1L1,
ULK1, SPRN, C2CD4C, MAGED4B, CSAG3, ZNF395, IRX2, MEIS1, UBL4A, FUOM, TFAP4, FOXH1, PPP1R16A, KLF16, FAM131C, ELOVL1, PRKX, PRKCA, DENND5B, VAMP2, NELFA, ZFYVE28, RFX4, GSE1, ENTPD8,
NRTN, DPF1, PPP2R2C, ZNF611, EFNB2, MAGEA10, B4GALT5, DBNDD1, STON1-GTF2A1L, RGS9BP, UNC13D, NDST2, ANO1, TNFRSF13C, SUSD4, CEP72, MAPK9, FZD7, HOXD10, RNF228, DPYSL4, BACE2, TFPI, EN2, ST6GALNAC4,
CKB, AP1G1, KLHL25, ARHGDIG, BEND7, LOXL4, CERK, ANO7, CRTAC1, ABR, SLC25A1, TEX9, CHML, SYP, BEAN1, CBX7, CEBPA, CYP46A1, KIAA1549, KIF13B, SLC25A29, CNNM4, RASA2, BEND5, STRN,
ADAMTS2, PPP3CB, INAFM1, CDK2AP1, SPRED2, CLCF1, FBN3, ALX3, AP5B1, NUP160, XKR6, GREB1L, SMIM44, NACC2, EPS8L2, FASN, ZMYND19, YPEL3, FYN, ARHGAP8, RNF38, CHD3, GSG1L, GNG4, FLNC,
UTP18, CCDC102A, BRAT1, UBE2J2, TRNP1, GOLGA6L2, RGMA, PDGFC, SMG6, UBA3, ZKSCAN2, ENPP1, PRSS27, CORO1B, ZFPM1, PALM, JMJD7, JMJD7-PLA2G4B, MAFA, PREX1, FOXA2, SMAD2, CACNG8, KDM7A, SPAG9,
GOLGA6L1, PFN1, SHISA7, MMD2, DNPEP, BRAF, GNA13, NSMF, TSHZ3, ASPNAT, ATP5ME, SH3BP2, SHKBP1, PLXNA3, CADM4, PYGO1, PINX1, ZNF367, ADRB1, GABBR1, TRIP6, RAI2, FAM193A, GDF7, FA2H,
CCNF, KRI1, TOX2, MSRB2, LMNTD2, TULP4, CCKBR, NGFR, ASPHD1, CUX1, WWC3, ENOX1, CLYBL, TLE1, DLGAP3, DNER, UTF1, TTYH3, CACNB4, FXYD6-FXYD2, ATP8B3, MYL11, STK24, CRYZ, TYW3,
IL11, SLC18A3, KLF12, SNTA1, VEGFC, BRD3, ATP13A2, MFHAS1, MED26, ADAMTS5, SCN5A, HERC4, MMP24OS, AMMECR1L, MARCKSL1, PPP6R1, KCNK3, MAN1C1, USH1G, HEG1, PEMT, GFPT2, EOLA2, GLUL, PRTFDC1,
NKX6-2, FBXL20, CEBPB, ARHGAP9, SQSTM1, PPP1CA, ECI2, RAB6B, GOLGA2, BEGAIN, MLLT3, GNL1, C1RL, TCF3, PIERCE1, KHDRBS3, UBR5, FBXO41, CFAP99, CHD1, CREBBP, ZNFX1, TBC1D5, FOXE3, TMEM121B,
NHSL1, ETNK2, IHH, WDR47, CSAD, ZNF362, CYFIP1, ERBB3, RTN2, JAG2, PANX2, GSDME, DLG5, RTL6, VSTM5, CCSAP, CRMP1, KLK6, EEF2KMT, SLC2A1, ZSWIM9, CIB2, RND2, HOMER3, SESTD1,
ST6GALNAC2, CSTB, ADGRB2, NANOS1, YPEL4, COX20, STUB1, ZYX, NPHS1, ZMYM2, TTC7B, CSMD1, TP53I11, RGS12, SEMA3F, PDZD2, DPP9, ZNF516, CASZ1, SLC7A1, SAMD12, ZIC5, TMEM266, NKX2-8, PRR5-ARHGAP8,
WDFY3, NALF2, SMURF2, CHKA, USP46, PITPNM3, PAQR9, PRKN, DPY19L1, PLXND1, RTN4RL2, LPIN2, NOG, RASA4B, KLHL32, SHANK3, DUSP16, MARCHF11, PPFIA3, LRRC4B, TET3, PIKFYVE, STAG3, TXNDC16, XPO7,
VMAC, EIF4EBP1, NCS1, SETBP1, WNT4, TNRC6C, ASCL1, SOX11, ALOX5, SLC25A6, NKX2-2, H3C13, KCND1, ZSWIM6, CAMK1D, RIPK2, TMEM65, PTGIS, SACK1F, WDFY1, CD99L2, DOCK6, TWSG1, IDH3A, NR3C2,
XYLT1, PKP2, AZIN2, ZFP36L2, RABAC1, DNAAF9, SH3PXD2A, GOLGA6L10, ARHGEF17, SCRIB, SLC16A11, SLC6A20, ARHGAP32, TMEM163, VENTX, TNFRSF12A, EPS15, GPR12, PSME2, SYCE1, TGFB1, CISH, UBE2Q2, UQCR11, BRINP1,
NR1D2, CCDC42, ADCY7, NPTXR, PLEKHM1, ZBTB24, KDSR, COBL, UBE2Z, IRX5, FGFR3, SEMA4D, CASK, KLHL17, KPNA3, GRIN2B, INO80, SEPHS1, KLK8, OLFM2, MAFB, NOL4L, NTRK3, RILPL1, TMEM259,
ZBTB25, PHF12, ATP11B, GNG8, PRXL2C, CNRIP1, GOLGA6L6, GPR26, LRFN1, RNF157, CRIM1, PJA1, TMEM161B, ESAM, AGAP1, ZFTA, NOTCH3, TCERG1L, PAH, EHMT1, SURF1, DRAP1, INSYN2A, B4GALT1, DEGS2,
ANKRD10, NT5DC3, MDK, ONECUT3, GOLGA6L24, FZD10, VAT1, TLE5, MAN1A1, RTL5, PSCA, HCN4, CRB2, ARHGAP23, IGF1R, BRD7, TMEM150C, STARD9, NCKAP5L, SEC14L5, MCF2L, HSDL1, DNAAF1, TELO2, ING3,
IQSEC1, NECTIN2, TRAPPC3, HEBP1, TBPL2, ZMIZ1, TNFRSF11A, SLTM, CAMSAP2, PAFAH1B3, LRRC24, LRRC10B, MYO19, VCY, SEZ6, SYNC, POU2F1, GOLGA6A, ACTC1, AFF4, FOXF1, MXRA7, COX7A1, PRICKLE1, KCNA4,
PMEPA1, KDM4B, ANKS1B, ZNF385A, YARS1, SPPL3, RAPGEF2, PPP4R1, MN1, KCNIP2, SH3GLB2, FIZ1, PRKCSH, POU3F2, MARCHF4, PRPSAP1, METAP1, GNAZ, TDRP, HMCN2, HRURF, FOXI3, TPPP, GATA6, RPS6KA1,
GNAQ, WNK4, ACKR4, CELSR2, ENTREP3, RASIP1, DNAJB14, KLHL13, ARHGEF25, ZNF384, KCNK12, CPNE5, HPN, ZNF232, CPLX3, SP5, ZSWIM4, ARVCF, SYDE1, APBB1, HMX1, CXXC4, SEMA6B, DHX58, TP53INP1,
DAGLA, NRAS, AGPAT2, TUBB4A, MZT2A, LOC390937, PIAS3, ADCY5, DPP4, CDHR5, PFKL, TSPAN2, BBLN, RHBDL3, GDPD5, STUM, MMS19, DYNLL1, CRTC3, EPHX3, ABTB1, DOCK9, GPM6B, FIGLA, NECTIN1,
MAPK11, KCNMB4, GPC1, CHKB, CACNB1, NUAK1, HNRNPL, IDNK, LAMA5, PRKAA1, ABITRAM, HIC1, CIMAP1B, WWC2, CLCN2, ZCCHC24, LONP1, CEBPD, TPSD1, SEMA5A, SUV39H2, GOLGA6L7, PTK7, KCNJ8, SEPTIN5,
RAD21, DYNC1LI1, FAM20B, POC1B-GALNT4, GJB6, MARCHF10, HDAC5, CDPF1, ZNF704, ACOT7, VAX2, SCAF1, H1-10, H4C15, ORAI3, CXCR4, ERFE, WDR86, PTPRJ, ELFN1, NADSYN1, CBX2, B4GALNT1, FRMD1, ADORA1,
ZC3H7A, PEDS1, CD177, MRPS6, HOOK3, PGM3, ERN1, TMEM164, CCDC122, ASTN1, GPSM1, USP48, OAZ2, SRPK1, PBX2, ZNF703, SGPP2, DECR2, KCTD1, IGSF21, ZNF347, HOXD13, NPPC, ITM2C, CABP7,
ZNF296, KCNMA1, EFNA2, DIAPH1, TERT, PTGR3, ARHGAP12, ECHDC3, MMP23B, SLC39A7, SH3KBP1, LRRC14, NCCRP1, RASSF2, SLC9A5, KCNG2, ANP32A, BNIP3, SERTAD2, ATXN7L3, TARS3, MAFK, SNTG2, KDM6B, CBX6,
ST20-MTHFS, FSCN1, SNAI3, CRYL1, ADGRG2, FCHSD1, SPINK2, TRMT1L, SLC66A1, ELAPOR2, KIF21B, NUTM2E, PPP1R18, TRAF6, RAG1, CDH24, DBN1, GRB14, ZC3H4, TASOR, PLD2, HSPA8, KIF26B, EEIG1, TTC6,
DNAJC22, NELFB, GSC2, E2F1, TMEM275, ITPK1, MYO1E, UBE2O, STRN3, GUCY1A2, EGLN1, ENTPD2, MTURN, TCTA, FAM131B, PDIA2, GPRIN1, MBD6, CACNA2D2, C2CD2, HRK, CCDC92, SRSF9, PIAS4, EIF4E1B,
FOXO1, EVC, H1-0, LY75-CD302, LAG3, SUSD3, TMEM151B, BCL2, CUL7, TRIM7, MOB3A, TANGO2, LMTK1, TRERF1, NTN4, TMEM255B, LINGO3, PRR3, EEA1, SS18L1, NCOR2, INSR, PRR18, IER5L, NOTCH2NLB,
TNIK, MAPK15, SYCN, FLT4, CBX4, ZNF7, GPC4, UBL3, HCK, TXN2, SGSM2, POPDC1, HR, TRIM65, PLEKHN1, RAB28, KDELR1, PLEKHG4B, PABIR2, CALM3, SLC35E4, ZNF160, AFMID, RNF126, RRP36,
NKD1, TPBGL, ADAM12, TRMT61A, ANKRD52, KCNC4, SMIM7, UQCC5, ERVMER34-1, TRPM2, IFT25, PGBD5, FAM120C, HES5, MCL1, LNX1, KIF3C, PRPF40A, ZDHHC21, USP25, PPP1CC, CARS2, OAF, TPT1, BAD,
CELSR1, GPR146, RHEB, BAMBI, ATL3, MAPK1, DRC4, SH3PXD2B, PID1, PLEKHA5, ACAA2, MEF2D, PUS1, FLYWCH2, TMCC2, PKD1, SRSF12, PPEF1, PTGES2, IFNLR1, FNIP1, VCX2, REV1, IDH2, MROH1,
CENPT, ATP5PF, NAT14, NCOA6, ILKAP, SOX12, NYNRIN, SYT15B, ITPRIPL2, SETD3, BEND6, STKLD1, SLC27A4, TIRAP, MESP1, CHSY3, NIFK, SNCB, SCAF4, ERICH1, TEAD2, SLC25A37, SLCO3A1, MED14, SALL4,
COL20A1, PKNOX2, SLC45A3, ZNF316, SIK3, ARHGAP36, PNMA6A, CBLN3, RRAGD, U2SURP, ERBB4, DEAF1, SEZ6L2, FLII, PLEKHD1, TPM2, FKBP8, ROCK1, DENND10, HHIP, ABCC8, HAPSTR1, AMDHD2, SOCS6, LRP12,
CSPG4, ASAP1, ASAP2, PPP4R2, RHOXF2B, B3GAT2, GATA5, PPM1J, RASA4, H2AB2, SYN1, RNF103-CHMP3, KCNE5, THEMIS2, GRM2, AFDN, VPS37D, SCN1B, ASF1B, ZCCHC10, TPTE, ADAMTS9, B4GALNT3, HIVEP3, ADGRL1,
TRPM5, GOLGA6L26, SLC49A3, SDCCAG8, DIPK1A, FBXO33, MAPK12, FXYD7, TRIM25, EFHD2, SMAGP, HPCAL4, TMEM263, AAMDC, TMEM50B, TRIM52, SRXN1, NUDT8, ATP2A3, KCNB1, ZDHHC23, CTSD, ZBED4, SHISA8, DLL4,
RPL22, FEM1C, ZNF511-PRAP1, CCNK, SMARCC2, ATP2A1, DNAH3, TAFA5, HS2ST1, KCNT1, SOX17, PTPN9, KIAA1755, PCDH10, LMNB2, CDH4, RSF1, TWIST2, ARHGEF4, PUS7, SPRY4, ACTR1B, HS3ST4, HYI, MSX1,
ERLN, DNMT3B, UBAC1, DPYSL2, AIF1L, CAMSAP1, PHOSPHO1, GJD2, SLC39A13-AS1, KCNH6, ADRA2B, GLRA1, PABPC1, RDH10, ADAM10, HES2, ACVR1B, NXPH4, MAST3, SBNO1, TTLL9, DUSP15, RBMS1, NXPH3, PATZ1,
HEATR6, RING1, SKIDA1, HLF, TP73, CISD3, POFUT1, PLAGL2, BARX2, TMEM38A, INPP5E, OPRD1, THOC6, IRS2, HAUS7, SOCS1, FBXL16, FAM20C, IGF2BP1, STOM, ABHD6, RAB22A, DENND2D, RNF145, LSM14B,
AFG3L2, CD164L2, DKKL1, CDIP1, ADAMTS7, ZBTB46, RAP1GAP, SYDE2, BAHD1, BRWD3, ALPP, MAGEA6, COX17, TBC1D24, PSTPIP2, FOXP1, APOA1, BAIAP2, FOXO4, ZNRF1, NUBP2, MILR1, REM2, RAPGEF5, VWA1,
NCOA3, POMC, AP1S2, KCNAB3, MMD, MRPL11, GSKIP, IRF2BPL, BEX2, SP3, KCNB2, PRPH2, SPPL2A, MYO5C, CDK9, PLEC, ANK1, ACSS1, MMP28, BTG1, FGFR1, EGLN2, AURKAIP1, UBTD1, FOXD1,
DCTN2, BCL7B, TMEM134, S100A10, TPRG1L, FAM50A, MAGI1, EXOC2, MGAT5B, VPS37C, RIMS3, STAU1, TMCC3, MPZ, VARS1, TKT, CRELD1, AGPAT3, WASL, BACE1, NECAB2, RBMXL1, KYAT3, KCNV1, EXD3,
NOXA1, WWP1, LIN7A, BCL9L, DNAJC5, LRRTM1, FCHSD2, CFAP418, WNT7B, GNPNAT1, IMPA2, ACTL6B, SYPL1, TRAP1, CCSER2, TMEM245, MKRN1, SELENOO, BRF1, MBTD1, SCN4B, ZNF492, NME3, RAB6A, LZTS1,
KRT8, AFAP1L1, HAND2, ZNF888, PDLIM1, CABLES2, PPP1R14A, TK1, SKAP1, ATP8B2, KEAP1, CDAN1, NPC1, SUN1, COL22A1, DUSP2, WNT11, MYO5B, RHOT2, AKR7A2, CATSPERG, RGL2, EMP3, WASF1, ERGIC1,
KCNK1, RNF19B, DYRK1B, ESYT3, MCUR1, EBAG9, BHLHE23, GNG7, BID, WDR53, CCDC78, CDK5R2, WHRN, MMGT1, ZBTB12, NFATC1, IGF2R, GPR153, LRRC38, USHBP1, F8A3, BRD10, ODAD1, LATS2, PAG1,
RFX3, PABPC4, RIBC2, SMC1B, CDC37, MPPED2, GRIN2C, WIZ, ZDHHC3, IQGAP1, EPOP, TCEA3, LLGL1, USP22, DISP3, MBOAT2, VWCE, MYB, MPST, USP32, XKR5, SLC16A2, IRAK1, AMPH, SOX8,
ZDHHC13, SH3RF1, RNASEH2A, PIGZ, VOPP1, DUSP9, GOLGA8R, GOLGA8O, GOLGA8K, CLASP1, FAM90A14, CYP24A1, CIB1, MCM7, XKR9, ZNF318, NRP1, CD8A, SLC9A7, HAPLN4, SSR1, MACROD1, ARHGAP42, SLCO4A1, TIGD3,
LIN9, RAB11FIP2, CCN2, CCNO, ACSL4, CAMKV, MYH9, CACNA2D1, FAM47E-STBD1, RIMS2, STAC2, RPL7, GRHL1, NLGN2, DCUN1D5, BAIAP3, FBLN5, HS6ST1, PTPN21, NLK, MYRF, RGCC, MATN4, SIAH2, SNAP25,
DNMT1, TSPAN9, NAAA, ESYT2, PPP2R5E, ANKRD30A, TNNI3, TMEM131L, KLF15, LMX1A, STX16, MAP2K2, NPAS2, FAM120B, COL9A2, EPHB2, TNNT3, CHRNA3, HS3ST5, TRIB1, PPM1H, DLX2, COL8A2, PNMA3, PITPNM2,
ZC3HAV1L, ANKRD62, FZD4, DOCK5, TSPAN17, RAP2A, APH1A, SFRP1, TWIST1, KSR1, TNFRSF21, VSTM2L, KSR2, ARAP3, VAV2, RAB1A, ADAMTSL5, KCNT2, GCSH, SYNJ2, CACNG6, KIF5C, PTPRA, GREB1, RAB33A,
ADGRA1, KRT86, DSEL, AADACL3, HNRNPF, ATP6V0A2, ANKLE2, DHRS1, PROC, YPEL5, VAV3, URGCP-MRPS24, PIAS1, ATP9B, MCFD2, KRABD3, FOXM1, TULP3, MED6, CTXN1, CDK17, FRMD5, MRPS34, PDPK1, CYP26B1,
MMS22L, EDEM1, PTPRD, BLTP3B, CSNK1G2, MFGE8, TCF24, TOB2, TBC1D25, TMDD1, CAPN5, ZNF609, MYDGF, KAT2A, SLC29A2, FAM81A, DACH1, CMTM4, IQANK1, AK1, PRSS12, TTL, PTPN3, PALM2AKAP2, ARPC5,
WNK3, PAPSS2, MCAM, PPP1R14B, NEDD4, PIP4K2A, SH3D19, EHD4, PAXIP1, GARRE1, IRX1, SYNGR4, MTCH1, REEP1, CFAP46, BCAS4, RASGEF1A, INHBB, COLEC11, DMTN, LRRC45, ZNF652, LRMDA, NTSR1, WDR77,
INPP5F, HHEX, BICDL2, SMC1A, TPTEP2-CSNK1E, SREBF2, PROB1, XPO5, TMEM221, ZDHHC20, ADAMTSL4, GBX2, SLITRK1, SLC39A1, DENND2A, SLC38A10, ITPKC, FBXL3, SSTR4, SMPD3, PELI1, AAMP, NECAB3, PACS1, GAMT,
ALKBH2, LIF, SYT2, FLVCR2, OOEP, XXYLT1, H2AX, KATNAL1, UBE2N, SERTAD4, CMIP, KLK1, UNC5C, ZIC2, FRMPD1, LMX1B, PLIN3, ATP5PD, PRTG, S100A7A, IQCC, TNNI2, TOB1, GALNTL6, HERC5,
NDN, PSD2, FBRSL1, FAM78A, CDC25C, ACO2, P2RX2, POLR2H, CYB5R3, CASTOR1, SDK1, TCF20, HNRNPK, LRRC20, RFX1, PPHLN1, YAF2, MMP11, SRRM4, CBFA2T2, EN1, PDXK, WSB2, PAX1, B3GNT8,
SRR, GREP1, MAP4K5, ICAM5, GIPC1, MAGED4, RHBDL1, USP39, FEZF2, HMG20A, NUDT12, C1QL1, PRR5, SLITRK3, ACAP2, S1PR2, ANKDD1A, PTMS, PXDC1, R3HDM2, RNF152, SLC22A17, SURF4, GPC2, SNX16,
NACAD, ADCYAP1R1, ODAD2, MINDY4, ACTA1, ST3GAL2, PRR36, SLURP2, NUCB2, CD248, DNAJB2, MYCL, SOAT2, ING1, MEGF9, PRKCZ, AGTPBP1, UNC119, TBX2, POLD1, IGF2BP3, XPO6, MED15, SSX4, SAMD10,
ARFRP1, FBXW5, BEND4, FAXC, PPIB, HSDL2, ARHGEF1, CNNM3, MOGAT2, PTPMT1, CADPS2, TOP1MT, ADAMTS17, COLEC12, MPND, VPS18, CPVL, COL18A1, SLC25A17, ZNF281, ANAPC2, BARD1, TSPAN32, HOATZ, HDAC4,
TMEM276-ZFTRAF1, CERS3, NKX1-2, ATP8B1, DMRTC1, GPR180, COPRS, ACRBP, GRSF1, NUTF2, GAB4, SCUBE1, PPIA, DLGAP4, MAPK8IP1, TMEM44, DIXDC1, KCNQ4, SMG1, PPP1R3G, L1CAM, MAP4, TPGS1, CTNS, SHPK,
CCDC71, EPHA7, REEP6, SPMIP4, DTNBP1, COL1A2, TLE6, TMEM47, FAM90A17, FAM90A16, FAM90A9, FAM90A8, FAM90A18, DEPDC5, NEFM, DDX59, SPINDOC, STIMATE, STIMATE-MUSTN1, SAMD11, KCNK15, SENP5, TGFA, AHCYL2, NDRG3,
LNX2, GTF2IRD2B, SERPINB1, PCDHB16, PCBP3, NDRG2, YWHAZ, PKIA, CPEB2, HERC3, ABL1, KHK, ATG4B, THAP4, LRRC32, ZFP62, HMX3, GCHFR, SNX30, ZNF10, PGGHG, MECOM, INSM1, DNAJB5, BCAR1,
VANGL1, C2CD5, MTCL1, GPR50, SEMA7A, ATP8A1, TMED7-TICAM2, ZNF677, MVB12B, LGI2, ITGA5, CRACDL, LONRF2, LACTB2, ADAMTS15, ADAM11, WBP1, MYBL1, PEAK1, GAB3, PHF21B, HGSNAT, FOXN4, SYT6, MAEL,
NRG3, GLI1, UNC13A, FOXI2, AJAP1, APIP, DDIT3, MDGA2, SSTR3, NRG4, HOMER1, CDC42BPA, FBXW7, AKTIP, JPT2, KLF2, ESPN, FIGNL2, PTPRS, FAM124A, IPMK, PIP4K2B, EFS, CRAT, LCTL,
RPS6KL1, DCAF12, ADSS1, SYNGR1, LGI3, SFTPC, QSER1, LARP6, ZFAND5, TESK1, CLIC3, ARFGEF1, NPTX1, KLHL29, ICA1, DAZ3, DAZ1, MYPOP, BRINP3, RNF130, DOK5, PLCB3, NPY4R2, PIGP, SP4,
RNF217, DCAF15, CLDN3, PRSS22, NBPF10, DNAJC30, BUD23, PEDS1-UBE2V1, CCAR1, GABRA6, TMEM170B, ARHGEF10L, HCN2, CYLD, RNF122, CFAP43, RCOR1, DUSP12, ACOXL, KCNA6, ACSL6, NELL1, ZNF503, SPOPL, NOTCH1,
SRGAP2B, AP3D1, SCGB3A1, LYSMD4, VCX3A, NKRF, TCF7L1, STRN4, ABCA2, PKP4, CD24, GRIN2D, DACT2, PLEKHH3, KDM3B, TMEM158, FMNL3, CORIN, FZD8, DPEP3, EPHB6, FREM3, ZNF827, ZNF385B, COL24A1,
SLC4A7, SPIRE1, OGFRL1, FAM110D, CCM2, KCNH3, XIAP, PIK3C2A, CTDSP2, WASHC1, MTA1, ST3GAL1, GDPD3, DENND1B, SRSF2, NETO2, TNFRSF4, ZDHHC14, L3MBTL4, DHX34, ATP11A, EML4, RTL8A, CIZ1, AK8,
SSNA1, STX1A, GLDC, CAMK1, GMIP, CKS1B, ALOX12B, MAP3K3, MTHFR, FOSL1, UACA, PRRC1, NYAP1, NOP9, ERC2, BLACAT1, INPP5A, TONSL, MAP7, ZNF600, ACER2, NCMAP, KRTCAP3, RYK, FAM228B,
RMC1, DMBX1, TRIM67, NAA10, ARHGAP4, TSPAN14, CC2D1B, GRIA3, RECQL4, TCFL5, NKIRAS1, FZR1, FAM86B2, FAM86B1, F2R, ALPK3, LRCH4, CCND2, PIP4P2, MAP1S, TRIM24, HNRNPDL, GOLGA8G, WDR1, RHOV,
CEP131, LIX1L, CCNL2, FNDC11, HRH3, GFUS, BHLHE41, NKAIN1, AMOT, CHST13, MOSPD1, DAZAP1, IRX3, OBSL1, RASA3, MYEF2, SLC12A1, MYO1D, YRDC, TUBA1C, MIEN1, LONRF1, ADAMTS8, CLBA1, AMN1,
MYLIP, EFNA3, GAST, PBX3, CAMTA2, RELA, ACD, KIAA0930, COA8, LRP8, PITX1, SPATC1L, LRRC8E, RSPO4, SUSD1, MOCS1, LRBA, PLPP1, RGS17, CD302, TFAP2C, HOOK1, METTL21A, TADA3, SPMAP2L,
STXBP6, INTS6, CACNA2D4, HOXC12, C5, ITGB4, ATXN7L2, CACUL1, ATP6V0C, THAP12, GVQW3, ZNF853, NINL, FAM110A, ELOVL4, TMEM88, AP3B2, ILDR2, AMER1, PHC2, TMEM143, TSEN54, LRP3, TMEM238, CDC34,
CHST2, ZNF775, ISG20L2, TNRC6A, RACGAP1, SLC27A6, TRAK1, UBAP2, ABCA3, GJD3, FOXJ2, GRK2, SCAF8, SCNN1G, AMIGO1, SEC61A2, MAFG, ZFAND3, MAP3K8, MATN3, GCLM, GDF15, TLCD3A, CDON, SLC34A3,
CDK4, CCDC88C, DDX43, EOGT, PNCK, LARP1B, RBM15, MORC4, ZNF761, GAPDH, SLC20A1, NAB2, FLT3, ANKRD13D, PTPRCAP, EMP2, LINC02210-CRHR1, TLE2, JAKMIP3, DSC3, JUP, CDC42BPG, WT1, ARMCX5-GPRASP2, YPEL2,
RHPN2, LAMC1, PTEN, PNMA1, ADAM19, SORCS1, CA7, ARID3C, DCTD, ADCY2, TMED8, SCGB1C2, FBH1, SAPCD2, CDHR3, STYXL1, GABBR2, RARRES1, TMEM59L, HAS2, CARNMT1, AJUBA, SENP3, PCGF1, ATG3,
IGSF9B, TIAL1, CAPN15, FBXL17, SHCBP1L, UQCRFS1, LARGE1, EGFL7, DES, PMPCA, ENTR1, PHACTR3, SOCS3, RARG, AKIRIN2, GABRE, COL27A1, SYNGR2, FBXO39, MRGPRF, PODXL2, ENTPD6, BUB1B-PAK6, SEMA4A, RRBP1,
DTNB, ATP7B, POPDC3, PPP1R12C, RHBDF1, RPS6KA4, BAZ1B, MPG, ARHGEF5, LPAR1, CAVIN1, UNC5D, SOX5, DCAF11, SSTR2, SLC19A1, STOX2, ASB10, GAS1, RBFOX3, CNOT6L, SLC41A1, D2HGDH, ELOVL2, GEMIN6,
SRSF7, PRKCQ, TRAPPC9, OGDHL, WNT10A, ADRA1A, RNASE12, PRMT2, PYM1, LY6G6F, TMED3, DNAJA1, APTX, NT5C3B, ITGA2, PITRM1, CSGALNACT1, DLGAP1, MXI1, KIF17, CD27, EMC8, PRSS57, NR4A2, ENO3,
KCNIP4, SUPT3H, STX5, TACC3, WIPF1, RADIL, NDST3, NID1, RBM38, KREMEN1, ADCY9, LDB2, KCNIP3, UBXN7, PRR23A, HMG20B, CFAP74, ZFYVE21, CYBC1, CTPS2, HS3ST6, SMIM14, NUP62, PTCH2, PPP1R13B,
BCKDK, EBPL, UBE2W, DESI2, QSOX1, CDC42EP2, SPESP1, MTA3, BRI3BP, FSCN2, JMJD1C, PLTP, CORO6, RHOG, DNAH10, ZNF653, KCNH4, PDLIM4, RNF144A, ZNF83, ITGA3, FJX1, KL, LDLRAP1, MFSD6L,
BSPRY, RANBP3, ZNF729, SCX, STBD1, LRP10, NUCKS1, HES6, DHCR7, C1QL3, SYNCRIP, FHIP1A, KCNC1, LGALS7B, TIGD5, RTKN2, NLRP3, PDS5B, KCNH7, DUSP7, ZRANB2, LMAN1, ADAM8, RC3H1, N4BP2L2,
PCBD2, TSTD1, FAM110C, BARHL2, HNRNPC, PWP2, INAFM2, CCDC93, ABCB9, ENPP5, FHOD1, ITSN1, CNFN, TMEM178B, TMCO4, GLS2, HYCC1, TVP23A, HEY1, TOX, APRT, FADS6, TENM4, ELF2, DHFR,
TMEM208, PLK3, CITED4, ABCC4, ZNF57, PAQR5, HOXB5, PNMA2, ALDH4A1, MIDN, COL16A1, BICC1, SLC35E1, SETD5, PHKA2, ADAMTS18, H2AC11, UPF2, ANXA5, KLF13, PHIP, ANOS1, GALNT10, TGFB3, CBFB,
PLA2G15, MLXIP, FOXP4, PRR29, SAMD5, RELT, NANOS2, AXL, ZNF415, OPA3, PSENEN, POLRMT, CTHRC1, ACTR5, NEUROG3, BTBD6, RRAGC, A4GALT, TEDC1, COTL1, IGFBP5, ZNF891, DIPK1C, CYP2W1, LCAT
